Organism: Homo sapiens
Source: DISEASES (Jensen lab), knowledge channel; confidence from 1 to 5

Genes annotated directly (1):
- TTN (titin): confidence 5, MedlinePlus

Term: congenital myopathy 5
A congenital myopathy that is characterized by the onset of muscle weakness in infancy manifest as neonatal hypotonia, delayed motor development, and often distal contractures and that has material basis in homozygous or compound heterozygous mutation in the gene encoding titin (TTN) on chromosome 2q31.
Identifier: DOID:0081341
Synonyms: CMYO5; CMYP5; Congenital Myopathy 5 with Cardiomyopathy; Early-Onset Myopathy with Fatal Cardiomyopathy; EOMFC; Salih Cmd
Parent terms: is a cardiomyopathy; is a autosomal recessive disease; is a congenital myopathy
